Organism: Drosophila melanogaster
Source: FlyEnrichr library Anatomy GeneRIF
Set type: genes linked to the term through PubMed papers that mention both

Genes (10):
rho, Egfr, emc, dpp, B-H2, wg, Ten-m, upd1, B-H1, gro

Set: eye disc posterior to the morphogenetic furrow
